myo-inositol transport
Rattus norvegicus, Gene Ontology annotations

The directed movement of myo-inositol into, out of or within a cell, or between cells, by means of some agent such as a transporter or pore. Myo-inositol is 1,2,3,4,5/4,6-cyclohexanehexol, a growth factor for animals and microorganisms.

Identifier: GO:0015798
Synonyms: vitamin Bh transport
Parent terms: is a organic hydroxy compound transport
Aspect: biological process
Evidence codes: IBA biological aspect of ancestor; IDA direct assay; IEA electronic annotation; ISO sequence orthology

Genes annotated directly (4):
- Slc5a3 (solute carrier family 5 member 3): acts upstream of or within, ISO | involved in, IEA; ISO
- Slc5a11 (solute carrier family 5 member 11): involved in, IDA PMID:17932225; ISO
- Kcne2 (potassium voltage-gated channel subfamily E regulatory subunit 2): involved in, ISO
- Slc2a13 (solute carrier family 2 member 13): involved in, IDA (occurs in hippocampal neuron; occurs in brain) PMID:14749729; IBA; IEA; ISO
